mitotic cytokinesis
Gallus gallus, Gene Ontology annotations

A cell cycle process that results in the division of the cytoplasm of a cell after mitosis, resulting in the separation of the original cell into two daughter cells.

Identifier: GO:0000281
Synonyms: cytokinesis after mitosis
Parent terms: is a cytoskeleton-dependent cytokinesis; is a mitotic cell cycle process
Child terms with annotated genes: mitotic cytokinetic process (20)
Aspect: biological process
Evidence codes: IBA biological aspect of ancestor; IEA electronic annotation; ISS sequence or structural similarity

Genes annotated directly (5):
- CHMP4B (charged multivesicular body protein 4B): involved in, ISS
- INCENP (inner centromere protein): involved in, IBA; ISS
- NUSAP1 (nucleolar and spindle associated protein 1): involved in, IEA; IBA
- RHOC (ras homolog family member C): involved in, IBA; IEA; ISS
- SPAST (spastin): involved in, ISS; IEA

Genes annotated directly: involved in, IBA (8):
LOC768589 INCENPL LOC429032 BIRC5 RTKN MYH10 ROCK2 ANLN

Genes annotated directly: involved in, IEA (16):
- ANK3 (ankyrin 3)
- BBS4 (Bardet-Biedl syndrome 4)
- CENPA (centromere protein A)
- CEP55 (centrosomal protein 55)
- CIT (citron rho-interacting serine/threonine kinase)
- KIF4B (kinesin family member 4B)
- MAP9 (microtubule associated protein 9)
- PLK1 (polo like kinase 1)
- RAB35 (RAB35, member RAS oncogene family)
- SNX18 (sorting nexin 18)
- SNX33 (sorting nexin 33)
- SNX9 (sorting nexin 9)
- SPTBN1 (spectrin beta, non-erythrocytic 1)
- STMN1 (stathmin 1)
- TRIM36 (tripartite motif containing 36)
- ZFYVE26 (zinc finger FYVE-type containing 26)

Genes annotated directly: involved in, IBA; IEA (4):
ECT2, EFHC1, RACGAP1, UNC119

Further genes annotated to more specific terms (18):
ARF1, CHMP1B, CHMP2A, CHMP2B, CHMP3, CHMP4C, CHMP5, CHMP7, IQGAP2, IQGAP3, IST1, KLHDC8B, MTMR3, MTMR4, SPG20, VPS4A, VPS4B, ZFYVE19
